Transcription factor: ZNF764 (zinc finger protein 764)
Species: Homo sapiens
Database: ChEA3 tissue library, urinary
Content: genes co-expressed with the factor in samples of this tissue

Co-expressed genes (300):
TBC1D10B, RNPS1, GTPBP3, TRIM65, NCAPH2, ACTMAP, DBF4B, PLD6, SAFB, RADIL, GRWD1, AIRIM, DAZAP1, E2F2, ZNF771, SF3B3, INPP5E, RHBDD3, ISG20L2, ASB6, DDX51, CASP2, C19orf47, TONSL, LRWD1,
ELAVL1, ALKBH4, PYCR2, EXOSC2, KIF18B, TJAP1, TBP, TXLNA, SLC25A19, CENPV, GATAD2A, ANKRD54, WDR83, INTS11, PUS1, RABL6, RPUSD3, EDC3, C19orf44, ARHGEF39, ENTREP3, RUVBL1, RAD51C, WRAP73, RPL7L1,
PFAS, UMPS, POLR2D, SDE2, PGAM5, LINC02693, NOM1, KIF7, TUBD1, SUPV3L1, FBXO5, DDX39B, NUBP2, FSAF1, DPYSL5, MIEF1, HIC2, ZNF212, PTCD1, ISL2, AURKB, SPC24, NKIRAS2, IFT56, NUDT19,
EN2, AARS2, WDR62, AMH, FOXK2, TCOF1, CCDC163, DFFA, TOP3A, C1orf35, ARHGDIG, WDR76, SAMD4B, NOA1, ESS2, FAM53C, ZFP64, ESPL1, KRI1, SNRPD1, AUNIP, GINS2, CDT1, SURF6, PRPF38A,
CHRNA5, NUP43, ICAM4, PELP1, GNG4, LIN7B, AOC2, CNOT10, ZC3H18, DLX2, KCNJ11, TIMM44, PROSER3, METTL2A, AC074019.2, CAND2, PRR3, KLHDC4, ATAD3B, SLC25A33, C12orf43, SP9, DPF1, MAZ, SLC35F1,
FOXRED2, CTB-50L17.10, POU4F1, RANBP3, ZNF689, UTP11, LA16C-431H6.6, FAM216A, CSNK1E, POLD1, METTL16, LRRC37A9P, DNAJC7, SIMC1, IGF2BP1, IPO9, SRRD, TIPIN, NUP62, RBM23, NOC2L, DHX30, PIN1, CBX2, UQCC3,
RPUSD4, MRPL4, ENTR1, PSMC3IP, GATC, DVL2, SETD1A, DPH1, TUBGCP4, KLHL26, NUP42, BRCA1, UTP6, ZNF584, GINS4, DTYMK, FEM1A, PKN1, XRCC3, TICRR, NPAS1, ZNF74, LRRC34, AEN, UBE2O,
ZNF444, DGCR8, PDCD6IPP2, SIX1, DOLPP1, AL353898.1, ZNF530, CLN6, ADAT3, RABEPK, IRGQ, CERS1, GDPD1, KCNJ14, PLCXD1, PLAGL2, CHAF1A, HROB, ZNF620, GPN2, CEP19, RPAP1, GAREM2, COG8, FAAP20,
TARS2, FANCA, UBFD1, IBA57, SLAIN1, MDC1, HAUS8, ITGA2B, TEDC1, SRSF4, EMC3-AS1, DPF2, NEK2, DOC2A, NT5C3B, NOL9, GBX1, UHRF1, MBD3, MRPL40, SWSAP1, NKX2-5, TTLL10, C1orf174, MAPK8IP2,
GNB1L, HSCB, RP13-198D9.4, ZKSCAN8P1, SCAMP4, KHSRP, HARS1, ARIH2, THOP1, LSM11, BIRC5, PSPH, BCOR, ELP4, MED22, POLR3K, SCML2, SLC35B1, FOXG1, MIER2, OR1AB1P, ZNF24, SSU72, CATSPERD, PSPN,
UBIAD1, NKX3-2, ILKAP, TMPRSS9, PRCC, NFKBIB, POLA2, ZNF213, ZNF425, SCNM1, FOXI3, TRAIP, YARS1, CTD-2547L16.3, MRPS16, TSEN54, ZNF707, ZNF48, DUS3L, CIDECP1, STEEP1, DDX11, PAXIP1, LINC02210, IGLVIVOR22-1,
TERF2, EFNA2, NELFA, KCNC1, MTPAP, NKAP, PM20D2, TMEM201, THOC5, CYP3A43, BLOC1S3, MNX1, PGBD1, MCM10, SPACA9, ZNF576, PIF1, HRK, WNT8B, LRFN3, GNG13, DNAJC18, CNBD2, VHLL, LY6G5C
